GO term: glycerolipid metabolic process
Species: Danio rerio
Database: Gene Ontology annotations
Description: The chemical reactions and pathways involving glycerolipids, any lipid with a glycerol backbone. Diacylglycerol and phosphatidate are key lipid intermediates of glycerolipid biosynthesis.
Identifier: GO:0046486
Synonyms: glycerolipid metabolism
Parent terms: is a lipid metabolic process
Child terms with annotated genes: acylglycerol metabolic process (29); glycerophospholipid metabolic process (143); glycerolipid biosynthetic process (89); glycerolipid catabolic process (17)
Aspect: biological process
Evidence codes: IBA biological aspect of ancestor; IEA electronic annotation

Genes annotated directly (1):
- dgke (diacylglycerol kinase, epsilon): involved in, IBA; IEA

Genes annotated directly: involved in, IEA (7):
agk, dgkaa, dgkh, dgki, dgkza, dgkzb, si:dkey-172j4.3

Further genes annotated to more specific terms (157):
abhd12, abhd2a, abhd2b, abhd4, abhd5b, abhd6a, abhd6b, abhd8a, agpat5, agpat9l, apoba, apobb.1, apobb.2, apoc1, bpnt1, bpnt2, cds1, cept1a, cept1b, chka, chpt1, daglb, dgat2, efr3bb, etnk1,
fig4a, gdpd3b, gk5, gpam, gpat3, hdhd5, hycc1, inpp1, inpp4aa, inpp4ab, inpp4b, inpp5a, inpp5b, inpp5d, inpp5e, inpp5f, inpp5ja, inpp5jb, inpp5ka, inpp5kb, inpp5l, inppl1a, inppl1b, ip6k1, itpka,
itpkb, itpkcb, lclat1, lipea, lipeb, lipia, lipib, lpin1b, lpin2, lpl2a, lplb, mboat2a, mboat2b, mboat7, mogat2, mppe1, mtmr1a, mtmr2, mtmr3, mtmr4, mtmr7b, mtmr8, ocrl, pcyt1bb, pgap2,
pgap3, pgp, pgs1, pi4k2a, pi4k2b, pi4kaa, pi4kab, pi4kb, piga, pigb, pigg, pigl, pigm, pign, pigo, pigp, pigv, pigw, pigx, pik3c2a, pik3c2b, pik3c2g, pik3c3, pik3ca, pik3cb,
pik3cg, pikfyve, pip4k2ab, pip4k2cb, pip4p1a, pip4p1b, pip4p2, pip5k1aa, pip5k1ab, pip5k1ba, pip5k1bb, pip5k1ca, pip5k1cb, pip5kl1, pisd, pla2g1b, pla2g4aa, pla2g4ab, pla2g4c, plaat1, plaat1l.1, plaat1l.2, plcb3, plcb4a, plce1,
plch2b, plcl1, plcl2, pld1a, pld1b, pld2, pmt, pnpla6, ptdss1a, ptdss1b, ptdss2, ptena, ptenb, ptpmt1, rarres3, sacm1la, sacm1lb, selenoi, si:ch211-117n7.6, si:ch211-168k14.2, si:ch73-55i23.1, si:rp71-17i16.5, slc30a5, slc7a3a, smpd4,
synj1, tafazzin, tamm41, ttc7b, uvrag, vac14, zgc:158659
